Organism: Mus musculus
Source: miEAA, NPInter mature

microRNAs (5):
mmu-miR-10b-5p, mmu-miR-1192, mmu-miR-335-5p, mmu-miR-495-3p, mmu-miR-6240

microRNA set: NONMMUG016802
